Gene set: PMC9653437-41467 2022 34687 MOESM5 ESM.xlsx-input Up-N 877 Genes Increased With LT P 0 05 Both 235D Enteroids And Caco-2 Cells
Species: Homo sapiens
Database: Enrichr library Rummagene signatures
Study: PMC9653437
Set type: gene sets mined from supplementary tables of open-access papers
Resource: https://rummagene.com/

Labelled up (900):
SLC38A1, GNB5, PARP8, ARL4C, CDH3, RNF43, CLIC4, RRM2B, UBL7, KRT19, GARS1, NAXD, DDX11, SLC35H1, COA7, HSPH1, HYOU1, TUFM, E2F2, HMGB1, PITPNB, STXBP5, MFGE8, QTRT2, PSG1,
HM13, HSP90B2P, SYTL4, ARHGAP26, SNU13, MPRIP, POC1B, RDH11, GLA, LAMA4, ADGRE2, PLK3, ST6GALNAC2, CDK10, SOAT1, NOSTRIN, DKK1, HMGA1, TFPI, NELL2, SLC7A11, MBOAT2, SNTB2, SMC1A, DUSP6,
APLP2, POLR3E, KDM7A, PRMT3, SLC12A4, ZDHHC3, RHCG, PPM1D, TCIM, CLCF1, PRDX4, MAP4K5, COLGALT1, CDK6, TMEM248, DDX56, ST6GALNAC1, SEMA5A, EPHA2, MRPS6, TUBGCP2, MUC2, SMN1, NAT9, PDIA6,
TNFRSF19, FGFBP1, ANKRD50, SF3B4, CHD1, CLIP2, CHAC1, MCU, IGF1R, BAG1, APRT, NAA25, CES2, TAF6, NCCRP1, CCK, RAB11FIP4, ARHGAP21, TPM4, RAD1, BACE2, INTS6, EIF3A, PLA2G4F, SLC37A3,
PSG3, ERMP1, KPNA3, STIM2, PSG7, PFN1, CEACAM7, IGFBP4, TXNDC12, ERRFI1, MAP3K5, PTGR3, NT5C3A, TMEM9, KCTD14, CYTH2, PCK1, G3BP1, HDAC1, ZNF703, DACH1, IFT122, HBEGF, CLIC3, HACD3,
MECOM, S100A11, NRARP, RPS6KA2, VCL, PDE7A, UCP2, SPRY2, ADGRE5, FUT4, TYRO3, UCHL5, CPNE1, CXCL16, UQCRC1, FLOT2, RHPN2P1, PLLP, TNFRSF10A, LYPLA1, AHCY, RIPK2, EIF4EBP1, ARG2, LRIG3,
GPATCH8, UPP1, COG5, PPP2R2A, RALA, S100A6, INTS13, GANAB, DSTN, ADCY6, ABHD2, H2AC4, AHCYL2, KICS2, ADNP, BNIP2, SMN2, NAA15, ARHGAP32, TMPRSS4, CDC42BPB, SBDS, KRT18, EFNB1, CREB3L1,
PCID2, HUS1, IMPDH2, ARHGEF7, FOSL1, NEIL2, RBM14, PPP2R3A, ETS2, PSMD1, DPEP1, ABCE1, APEH, GOPC, PYCR1, NOMO3, CEACAM6, AP4B1, PHF12, ZNG1A, AMIGO2, COTL1, SERPINE2, RAP1GDS1, CTSL,
PITPNC1, CD276, ODC1, IQGAP1, KIZ, SMIM3, PSG4, FER1L6, QSOX1, USP53, ATOH1, SOX4, MIA3, ASPH, GSTP1, HNRNPK, ZNF146, CAMSAP2, HS3ST1, EIF4G2, NPLOC4, USP5, TMED9, ZBTB38, PSME4,
SLC6A14, STRAP, DPP8, HNRNPA2B1, CCNY, POLR1C, TUBA1B, ITGB1, SLC4A7, NBL1, PRKAR1A, H2BC5, SHH, TIGAR, TUBB, CEACAM21, PLOD3, YY1, TSC22D3, PHB1, H4C3, PSG6, FAM135A, TMEM70, SDC1,
NIP7, SCEL, TM2D2, BIK, EXTL3, ELP1, SGPP1, POLDIP2, CRY1, ARHGEF3, CYFIP1, CEACAM1, TMEM165, SERTAD1, H4C8, CPM, ETV4, GREM1, ACOT9, TMED3, NET1, H4C1, FTSJ1, CSRNP1, DUSP4,
MPZL1, MBOAT7, DOP1B, MLPH, MAN2A2, PCNT, MFNG, KRT17, ADH4, IFRD1, TGIF1, YBX3, SSR1, SUPV3L1, SEPTIN8, TTC3, PGGHG, ST14, NAA50, SH3PXD2A, SAT1, TUBA1C, ITGB5, SRP68, DCUN1D4,
MIMS2, SLC7A4, TGS1, LRATD2, YOD1, H4C9, LRCH1, PSMD10, MRPS27, IGFBP3, PDE9A, GOT2, AGO2, SPINK1, RCC2, MPP3, HSP90B1, SMARCA2, NOP58, RUNDC1, TMEM170A, DKC1, LGALS1, KDELR1, SOX9,
SARAF, PARD3, TRIM29, SMS, NHS, SLC36A4, RPP40, HARS1, SAMD13, CSNK1E, KTN1, TPD52L2, ARRDC2, TANGO6, MRPS11, KCNJ2, NDE1, URI1, SLC16A1, MARCKSL1, H4C13, TIMP1, SMOX, LBR, UBAC2,
GPRIN3, CASTOR3P, FAM107B, EDN3, CDC37L1, CLPP, CD55, ZNF426, IARS1, SLC38A2, SYNGR2, CKAP4, DGKE, HDAC11, TKT, H4C11, ABCC5, GTF2F2, TPTEP2-CSNK1E, ARRDC3, CXXC4, SAMD5, TMED10, BRMS1, DNAJC10,
HMGB3, UBE2D1, H4C2, H2AZ1, HMMR, NDUFS8, ADGRG1, METAP1, VWA5A, FBXO22, MANBAL, AEN, TCF25, PA2G4, NT5E, IDE, WDR77, GPRC5C, GRIN2B, CTNNBIP1, YWHAZ, GGA1, FOXA1, MALSU1, LRR1,
TP53I11, GGA3, USP9X, CYBC1, IER3, KSR1, NIPA2, ACACA, ZNG1C, SLC25A39, SELENOW, MRPL3, VDAC2, WDR55, PDLIM7, CD99, MMP10, YIF1A, HNRNPAB, SPCS3, NGRN, S100A4, AMPD2, DDX21, PITPNM1,
PMPCA, IL20RA, HLCS, GTPBP4, ICA1, SRA1, PGM2L1, SEC11A, SLCO4A1, STAM, TXNIP, ZFP64, RANGAP1, DUSP14, LMAN2, SLC6A6, NIBAN2, RPN1, ISG20, RAB5A, PIGU, WDR46, SCAMP2, CDC20, PLXNA1,
HAS3, ITGA2, PHLDA1, NOMO1, ERP44, PITRM1, GNL3, BRD2, STT3A, VASP, ERAL1, TFCP2L1, GLG1, RBM14-RBM4, GABPB1, TCP1, SPOCK2, POLR2C, UNC13B, H2AC8, ITGA1, DAG1, UBXN10, GPAT4, STK26,
STIP1, CYBA, NTRK2, WNT3, DOCK6, ATP6AP2, EIF3G, EIF2B4, GFUS, KLK6, RCL1, PM20D2, TRIP10, SLC43A2, FOXJ3, YKT6, TUBGCP5, CKAP2, DDX12P, NIPA1, CDC6, LGALS3BP, TPK1, WDR89, SGTA,
H4C16, RAC1, SYK, BRIX1, SERPINB5, TMPO, TAGLN2, MCM7, HOXA9, PLCXD1, RPN2, NBEAL2, PRKACB, HECTD1, NETO2, TBC1D14, TMC7, PCED1B, ARL5B, UBE2T, LARP4B, AKAP11, CD24, MARS1, EIF1AY,
EMC7, KCNN4, HAGH, VCP, JADE1, ATP8B1, BUD23, NOP56, HSPA2, TMTC4, ATAT1, DDIT4, CHD1L, ZCCHC2, CTSC, PSMG3, INTS10, KLHL42, PIH1D1, MMP1, LRRC8A, VKORC1L1, TMEM147, ZNG1B, MTFR1,
RNASEH1, DDX11L8, POMK, SDCBP, PAQR5, KPNA2, SDF2L1, IP6K2, EIF3J, FASTKD4, WDR45, RANBP6, DNAJB6, ITM2C, SPECC1L, ZNRD2, BZW1, PRPF4, TENT5A, RPL8, AAGAB, H4C5, ARIH2, MOAP1, ATP13A2,
MPHOSPH10, LRPAP1, BTG3, SLC29A4, PHKG2, KCNK1, SCAND1, LRRC59, TMEM117, TMEM123, UBL4A, KAT2A, RND1, ZNG1F, FLAD1, EFNB2, IP6K1, FLII, LITAF, BLTP2, ADRM1, TC2N, TM9SF2, HYAL2, ZNF35,
CAP1, RTCB, SQOR, F11R, IGSF8, SCAMP1, ARFGAP1, HEATR5A, CALU, PSEN2, GFOD1, SLC7A5, RNF24, ECT2, PSG8, COX5A, CCSER2, SCNN1A, FGFR4, SRPRA, INTS11, HEXIM1, CDCA8, ITPRIPL2, FAM3D,
PIP4K2C, TNPO1, MBTPS1, RAB10, LUC7L, TMEM109, TUBB2A, FARSB, CENPX, RCC1, TCERG1, WDR43, GCLM, FMNL2, CLPTM1L, USP10, ESRP1, GCN1, RAP2A, PARN, SLC2A1, UCKL1, SAP30BP, APEX1, GLCCI1,
ABHD13, SMYD2, NECTIN1, POLG, PSG9, TNFRSF10B, NUP62, NIFK, MYDGF, PCLO, CCNB2, GRHPR, CCT7, FGF9, LPCAT4, MYO1E, ARID5B, NOS2, EPRS1, CASTOR2, EHD4, TWSG1, AHR, FOXA3, MRPS34,
E2F4, RHBDD2, COX18, MLXIP, BORA, KPNA1, SULF2, STK38L, HTATSF1, NOL6, HERC4, COQ2, HSPA9, XBP1, BMS1, VPS53, SYNCRIP, PEDS1-UBE2V1, EPHA4, EIF6, MIS18BP1, CTSV, AP1S3, ITGA6, MMP15,
PLPP2, PRPF31, TSPAN5, YARS1, TNFRSF10D, GMPS, SIDT1, SLC7A1, ZFYVE21, SLC29A1, KLHL21, FASN, MICAL2, KIF21A, RHPN2, KIAA0513, BSG, SMAGP, AREG, ZNF697, SQSTM1, PLBD1, MYO5C, DAAM1, DAGLB,
SIRAL1, NADK, KANK2, SPTLC1, G3BP2, BMP1, PHACTR1, FAM117B, BTG2, CAPN8, KCTD10, GAN, GNAI1, SLC27A4, H4C15, PCIF1, AURKA, FLT1, UBE2J1, HSPB1, TRAK1, PRXL2C, OTULINL, NEK3, RHEB,
TUBA4A, RIN2, GTF3A, TOP2B, PDIA5, HSD17B12, DPYSL2, CTNNB1, EXT2, MAPK1IP1L, SRPRB, H4C14, HRH1, CD9, PRKCSH, TP53INP2, NR4A1, STRBP, PLA2G4A, PRSS12, GNA14, SEMA7A, NRDC, DLAT, SNRPB,
FERMT1, AARS1, MELK, MFSD2A, PRPF38B, GSKIP, POLD3, CMTM4, AGR2, S1PR2, CUX1, ZFAND1, SRSF10, UBE2H, SORD, SLC7A6, PEDS1, PNMA1, PRMT5, GPCPD1, PRKCA, SPINT2, MTAP, REG4, RNASE1,
DNAJC5, DDX23, TNFRSF10C, NOMO2, BID, LMAN1, EIF2S2, SH2D4A, DUSP16, PCMT1, PPA1, COQ8A, BAP1, ELAPOR1, CSTF2, FHIP1A, H2BC13, FTSJ3, PGAP4, IFRD2, MAEA, TMEM43, SCAMP3, MTHFD2, PCDH1,
ZNF438, GRB7, OPHN1, ZNG1E, ESYT1, CPSF6, TERT, GALNT5, SEC13, DTD2, LSM10, B4GALNT3, EIF3I, SLC25A38, IRGQ, MBLAC2, HPRT1, MICOS10-NBL1, H4C6, DHTKD1, EDEM3, CKS2, PUM1, CHID1, PDIA3,
RNPS1, TUBGCP4, SHC1, MRPL41, AXIN2, RAMP1, CACNB2, NAV1, PLEKHA5, FKBP5, TRIM27, SLC5A3, SPIN4, CEACAM5, RASA3, GEMIN4, LTBR, PYGB, HGSNAT, H4C12, ARF1, RALY, ATP6V0B, TSPAN14, MAPRE2,
EIF1AX, PIEZO1, DCUN1D2, NDFIP1, EIF4G1, H4C4, IDH2, NEBL, CEP85, RETREG1, ST6GALNAC4, TFF3, PIAS3, XRN2, MCCC2, TTC17, ST7, TMBIM6, SHISA5, FAM81A, CBX3, TGFBR2, PDE4D, HYAL3, HDAC3
